PMC6420765-12864 2019 5550 MOESM5 ESM.xlsx-D9 Vs D15-Unnamed 2 CENPX
Homo sapiens, Enrichr library Rummagene transcription factors

Study: PMC6420765
Set type: gene sets mined from supplementary tables of open-access papers
Resource: https://rummagene.com/

Genes (43):
PPP1R1B, HAMP, TRIM63, HSPB3, RXRG, FMOD, ACTN2, CKM, MAP1LC3A, INHA, COX7A1, VPREB3, DES, CDC42EP5, NPPB, SERPINA1, CST6, FHL2, ALB, AFP, MFAP4, RARRES2, TMEM176A, NPPA, TGFBI,
BIRC7, AMBP, MYH7B, H2AC8, CGA, SST, KLHL41, PPP1R3C, MYL2, TCAP, DCN, AQP1, H2AC4, PTGDS, COX6A2, MYOZ2, ENG, ACTN3
